# growth hormone-releasing hormone activity

Organism: Rattus norvegicus
Source: Gene Ontology annotations
Aspect: molecular function
Evidence codes: IBA biological aspect of ancestor; IDA direct assay; IEA electronic annotation; ISO sequence orthology

The action characteristic of growth hormone-releasing hormone, any of a family of peptide hormones that act on the anterior pituitary to stimulate the secretion of growth hormone and exert a trophic effect on the gland.

Genes annotated directly (2):
- Ghrh (growth hormone releasing hormone): enables, IDA PMID:12446584; IBA; ISO
- Ghrl (ghrelin and obestatin prepropeptide): enables, IDA PMID:10604470; IDA PMID:17060681; IEA; IBA; 1 more

Identifier: GO:0016608
Synonyms: GHRF activity; GHRH activity
Parent terms: is a hormone activity
